Organism: Rattus norvegicus
Source: Reactome, Enrichment Map gene sets
Note: members projected from human orthologs

Genes (109):
Abl1, Abraxas1, Atm, Atr, Atrip, Babam1, Babam2, Bard1, Blm, Brca1, Brca2, Brcc3, Brip1, Ccna1, Ccna2, Cdk2, Chek1, Clspn, Dna2, Eme1, Eme2, ENSRNOG00000066901, Ercc1, Ercc4, Exo1,
Fen1, Fignl1, Firrm, Gen1, H2ax, H2bc1, H2bc12, H2bc27, H4c1, Herc2, Hist1h2bc, Hist1h2bo, Hist1h2bq, Hus1, Kat5, Lig3, Mdc1, Mre11, Mus81, Nbn, Nsd2, Palb2, Parp1, Parp2, Pcna,
Pias4, Pold1, Pold2, Pold3, Pold4, Pole, Pole2, Pole3, Pole4, Polh, Polk, Polq, Ppp4c, Ppp4r2, Rad1, Rad17, Rad50, Rad51, Rad51ap1, Rad51b, Rad51c, Rad52, Rad9a, Rad9b, Rbbp8,
Rfc1, Rfc2, Rfc3, Rfc4, Rfc5, Rhno1, Rmi1, Rmi2, Rnf168, Rnf8, Rpa1, Rpa2, Rpa3, Rps27a, Sirt6, Slx1b, Slx4, Spidr, Sumo2, Timeless, Tipin, Top3a, Topbp1, Tp53bp1, Ubb,
Ubbl1, Ubc, Ube2i, Ube2v2, Uimc1, Wrn, Xrcc1, Xrcc2, Xrcc3

Pathway: Homology Directed Repair
Identifier: R-RNO-5693538.1
